Organism: Homo sapiens
Source: miEAA, NPInter mature

microRNAs (49):
- hsa-miR-105-3p
- hsa-miR-1208
- hsa-miR-1226-3p
- hsa-miR-1246
- hsa-miR-1248
- hsa-miR-135a-3p
- hsa-miR-145-3p
- hsa-miR-155-3p
- hsa-miR-19a-3p
- hsa-miR-19b-1-5p
- hsa-miR-19b-2-5p
- hsa-miR-200b-5p
- hsa-miR-200c-3p
- hsa-miR-2052
- hsa-miR-208a-3p
- hsa-miR-208b-3p
- hsa-miR-2116-3p
- hsa-miR-216a-3p
- hsa-miR-216b-5p
- hsa-miR-22-3p
- hsa-miR-224-3p
- hsa-miR-30a-3p
- hsa-miR-30b-3p
- hsa-miR-30c-1-3p
- hsa-miR-30d-3p
- hsa-miR-30e-3p
- hsa-miR-3140-3p
- hsa-miR-3163
- hsa-miR-3200-3p
- hsa-miR-335-3p
- hsa-miR-337-3p
- hsa-miR-376a-3p
- hsa-miR-376b-3p
- hsa-miR-412-3p
- hsa-miR-4271
- hsa-miR-4274
- hsa-miR-4279
- hsa-miR-429
- hsa-miR-4320
- hsa-miR-452-3p
- hsa-miR-485-3p
- hsa-miR-502-3p
- hsa-miR-520d-5p
- hsa-miR-520f-3p
- hsa-miR-522-3p
- hsa-miR-545-3p
- hsa-miR-551b-3p
- hsa-miR-603
- hsa-miR-615-3p

microRNA set: UBE2D2
